# negative regulation of Rho guanyl-nucleotide exchange factor activity (GO:2001107)

Organism: Homo sapiens
Source: miEAA, GO Annotations indirect mature

microRNAs (20):
- hsa-miR-1224-3p
- hsa-miR-124-3p
- hsa-miR-1260a
- hsa-miR-1260b
- hsa-miR-1285-3p
- hsa-miR-3187-5p
- hsa-miR-374a-5p
- hsa-miR-378g
- hsa-miR-4314
- hsa-miR-4437
- hsa-miR-4486
- hsa-miR-4674
- hsa-miR-5189-5p
- hsa-miR-532-3p
- hsa-miR-612
- hsa-miR-6749-3p
- hsa-miR-6778-3p
- hsa-miR-6819-3p
- hsa-miR-6860
- hsa-miR-6877-3p
